Organism: Homo sapiens
Source: CellMarker 2.0
Tissue: Peripheral blood
Condition: Acute Myeloid Leukemia

Marker genes (5):
- CD7 (CD7 molecule): experiment (PMID 32747558)
- CD3D (CD3 delta subunit of T-cell receptor complex): experiment (PMID 32747558)
- CD3E (CD3 epsilon subunit of T-cell receptor complex): experiment (PMID 32747558)
- GZMA (granzyme A): experiment (PMID 32747558)
- CD3: experiment (PMID 33594052)

Cell type: T cell, Peripheral blood, Acute Myeloid Leukemia
Cell Ontology: CL:0000084
Papers: Multidimensional study of the heterogeneity of leukemia cells in t(8;21) acute myelogenous leukemia identifies the subtype with poor outcome. Proceedings of the National Academy of Sciences of the United States of America 2020 (PMID 32747558) | Biological and therapeutic implications of a unique subtype of NPM1 mutated AML. Nature communications 2021 (PMID 33594052)
